yellow fever
Homo sapiens, Rat Genome Database disease ontology annotations

A viral infectious disease that results in infection, has material basis in Yellow fever virus (Orthoflavivirus flavi), which is transmitted by Aedes, transmitted by Haemagogus, or transmitted by Sabethes species of mosquitoes. The infection has symptom fever, has symptom muscle pain, has symptom backache, has symptom headache, has symptom shivers, has symptom loss of appetite, has symptom jaundice, and has symptom bleeding from the mouth, nose, eyes or stomach leading to vomitus containing blood.

Identifier: DOID:9682
Synonyms: jungle yellow fever; sylvan yellow fever; sylvatic yellow fever; urban yellow fever; Yellow Fevers
Parent terms: is a Flavivirus Infections; is a Viral Hemorrhagic Fevers; is a Arbovirus Infections
Evidence codes: ISO sequence orthology

Genes annotated directly (1):
- STAT2 (signal transducer and activator of transcription 2): susceptibility, ISO PMID:31043530
